Organism: Drosophila melanogaster
Source: Alliance of Genome Resources disease annotations
Evidence codes: IEA electronic annotation

Associated genes (1):
- RnrS (Ribonucleoside diphosphate reductase small subunit): implicated via orthology, IEA based on RRM2B (Hsa)

Disease: mitochondrial DNA depletion syndrome 8A
A mitochondrial DNA depletion syndrome that is characterized by neonatal hypotonia, lactic acidosis, and neurologic deterioration, and has material basis in autosomal recessive inheritance of homozygous or compound heterozygous mutation in the ribonucleotide reductase regulatory TP53 inducible subunit M2B gene on chromosome 8q22.
Identifier: DOID:0080127
Synonyms: mitochondrial DNA depletion syndrome 8A (encephalomyopathic type with renal tubulopathy); mitochondrial DNA depletion syndrome, encephalomyopathic form, with renal tubulopathy, autosomal recessive; mitochondrial myopathy with sensorimotor polyneuropathy, ophthalmoplegia, and pseudo-obstruction; mitochondrial neurogastrointestinal encephalopathy disease; mitochondrial neurogastrointestinal encephalopathy syndrome; MNGIE Disease
Parent terms: is a autosomal recessive disease; is a intestinal pseudo-obstruction; is a syndrome; is a mitochondrial encephalomyopathy; is a Mitochondrial DNA Depletion Syndrome, MNGIE Type
